Organism: Rattus norvegicus
Source: Rat Genome Database Pathway Ontology annotations
Evidence codes: ISO sequence orthology

Genes annotated directly: ISO from SMPDB (15):
Gbe1, Agl, Pgm1, Mgam, Pygl, Ugp2, Gys2, Pgm2l1, Ugdh, Gpi, Hk2, Mgam2, Si, Gusb, Gck

Pathway: glycogen storage disease type III pathway
A type of glycogen disease pathway that involves the glycogen debranching enzyme. There are further subdivisions, to delineate the clinical manifestations.
Identifier: PW:0001994
Synonyms: amylo 1,6 glucosidase deficiency pathway; deficiency of debranching enzyme pathway; deficiency of dextrin pathway; glycogen storage disease pathway, type III
Parent terms: is a glycogen storage disease pathway
